Organism: Rattus norvegicus
Source: Rat Genome Database disease ontology annotations
Evidence codes: ISO sequence orthology

Genes annotated directly (1):
- Pigy (phosphatidylinositol glycan anchor biosynthesis, class Y): ISO from ClinVar; ISO from OMIM

Disease: hyperphosphatasia with impaired intellectual development syndrome 6
A hyperphosphatasia with impaired intellectual development syndrome that has material basis in homozygous mutation in the PIGY gene on chromosome 4q22.
Identifier: DOID:0070437
Synonyms: GLYCOSYLPHOSPHATIDYLINOSITOL BIOSYNTHESIS DEFECT 12; glycosylphosphatidylinositol biosynthesis defect 40; GPIBD12; GPIBD40; HPMRS6; HYPERPHOSPHATASIA WITH INTELLECTUAL DISABILITY SYNDROME 6
Parent terms: is a hyperphosphatasia with impaired intellectual development syndrome
